Organism: Rattus norvegicus
Source: Gene Ontology annotations
Aspect: biological process
Evidence codes: IBA biological aspect of ancestor; IEA electronic annotation; ISO sequence orthology; ISS sequence or structural similarity

Genes annotated directly (5):
- Ska1 (spindle and kinetochore associated complex subunit 1): involved in, ISS; IEA; ISO
- Cenpc (centromere protein C): involved in, IBA
- Ndc80 (NDC80 kinetochore complex component): involved in, IEA; IBA; ISO
- Ska3 (spindle and kinetochore associated complex subunit 3): involved in, ISS; IEA; ISO
- Nuf2 (NUF2 component of NDC80 kinetochore complex): involved in, IBA

Genes annotated directly: involved in, ISS; ISO (4):
Kif2c, Mapre1, Mis12, Ska2

Genes annotated directly: involved in, IEA; ISO (4):
Champ1, Cdt1, Cenpe, Seh1l

Further genes annotated to more specific terms (2):
- Aurkb (aurora kinase B)
- Bod1 (biorientation of chromosomes in cell division 1)

GO term: attachment of mitotic spindle microtubules to kinetochore
The cellular process in which spindle microtubules become physically associated with the proteins making up the kinetochore complex in mitosis.
Identifier: GO:0051315
Synonyms: attachment of spindle microtubules to kinetochore involved in mitosis; attachment of spindle microtubules to kinetochore involved in mitotic sister chromatid segregation; attachment of spindle microtubules to mitotic chromosome
Parent terms: is a attachment of spindle microtubules to kinetochore; is a mitotic cell cycle process; part of mitotic metaphase chromosome alignment
Child terms with annotated genes: lateral attachment of mitotic spindle microtubules to kinetochore (1); mitotic sister chromatid biorientation (2)
